decreased susceptibility to diet-induced non-insulin dependent diabetes
Mus musculus, Mouse Genome Informatics, Mammalian Phenotype annotations of single-gene genotypes

decreased likelihood to develop diet-induced non-insulin-dependent diabetes

Identifier: MP:0020090
Parent terms: is a decreased susceptibility to non-insulin-dependent diabetes

Genes whose perturbation gives this phenotype (3):
- Arhgef11 (Rho guanine nucleotide exchange factor 11): Arhgef11<tm1.1Mak>/Arhgef11<tm1.1Mak> PMID:26512886
- Gcgr (glucagon receptor): Gcgr<tm1Mjch>/Gcgr<tm1Mjch> PMID:25157166
- Trim72 (tripartite motif-containing 72): Trim72<tm1Rpx>/Trim72<tm1Rpx> PMID:34844991
